# MP:0004957 abnormal blastocyst morphology

Organism: Mus musculus
Source: Enrichr library MGI Mammalian Phenotype 2017
Set type: genes associated with a phenotype

Genes (20):
- Actr3 (ARP3 actin-related protein 3)
- Arpc3 (actin related protein 2/3 complex, subunit 3)
- Brk1 (BRICK1, SCAR/WAVE actin-nucleating complex subunit)
- Bub1b (BUB1B, mitotic checkpoint serine/threonine kinase)
- C3 (complement component 3)
- Cdk1 (cyclin dependent kinase 1)
- Cdx2 (caudal type homeobox 2)
- Espl1 (extra spindle pole bodies 1, separase)
- Fgfr1 (fibroblast growth factor receptor 1)
- Gnl3 (guanine nucleotide binding protein nucleolar 3)
- Hba (hemoglobin alpha chain complex)
- Hspa5 (heat shock protein family A (Hsp70) member 5)
- Tgs1 (trimethylguanosine synthase 1)
- Mcm10 (minichromosome maintenance 10 replication initiation factor)
- Nelfb (negative elongation factor complex member B)
- Pikfyve (phosphoinositide kinase, FYVE type zinc finger containing)
- Ptpn11 (protein tyrosine phosphatase, non-receptor type 11)
- Racgap1 (Rac GTPase-activating protein 1)
- Rpl38 (ribosomal protein L38)
- Tpt1 (tumor protein, translationally-controlled 1)
